Relations of Homo sapiens EPS8 in MSigDB transcription factor motif sets, through Pathway Commons

EPS8 has its expression controlled by BPTF; IRF1; LEF1; MAX; MYC; TCF3.